Disease: 2q37 microdeletion syndrome
Species: Homo sapiens
Database: Orphanet rare diseases and associated genes
Description: A rare chromosomal anomaly involving deletion of chromosome band 2q37 and characterized by a broad spectrum of clinical findings including mild-moderate developmental delay/intellectual disability, brachymetaphalangy of digits 3-5, short stature, obesity, hypotonia, specific facial dysmorphism, abnormal behavior, autism or autism spectrum disorder, joint hypermobility/dislocation, and scoliosis.
Identifier: ORPHA:1001
Parent terms: is a Dysostosis with brachydactyly with extraskeletal manifestations; is a Partial deletion of the long arm of chromosome 2 syndrome; is a Multiple congenital anomalies/dysmorphic syndrome-intellectual disability; is a Genetic multiple congenital anomalies/dysmorphic syndrome-intellectual disability

Associated genes (1):
- HDAC4 (histone deacetylase 4): role in the phenotype, PMID:20691407 PMID:23188045
